corticospinal neuron axon guidance through spinal cord
Gallus gallus, Gene Ontology annotations

The process in which the migration of an axon growth cone of a pyramidal cell that is part of the corticospinal tract is directed after decussation through the spinal cord in response to a combination of attractive and repulsive cues.

Identifier: GO:0021972
Synonyms: corticospinal neuron axon pathfinding through spinal cord
Parent terms: is a axon guidance; part of corticospinal neuron axon guidance
Aspect: biological process
Evidence codes: IEA electronic annotation

Genes annotated directly (1):
- SLIT2 (slit guidance ligand 2): involved in, IEA
